microRNA set: Wipf2
Species: Mus musculus
Database: miEAA, miRTarBase mature

microRNAs (23):
mmu-miR-10a-5p, mmu-miR-10b-5p, mmu-miR-1192, mmu-miR-1946a, mmu-miR-1946b, mmu-miR-3102-5p, mmu-miR-323-5p, mmu-miR-339-5p, mmu-miR-34a-5p, mmu-miR-34b-5p, mmu-miR-34c-5p, mmu-miR-431-5p, mmu-miR-449a-5p, mmu-miR-449b, mmu-miR-449c-5p, mmu-miR-470-5p, mmu-miR-495-3p, mmu-miR-5135, mmu-miR-669e-5p, mmu-miR-694, mmu-miR-7a-1-3p, mmu-miR-7a-2-3p, mmu-miR-7b-5p
